Organism: Caenorhabditis elegans
Source: Gene Ontology annotations
Aspect: biological process
Evidence codes: IBA biological aspect of ancestor; IEA electronic annotation; IMP mutant phenotype

Genes annotated directly (3):
- fzo-1 (Transmembrane GTPase fzo-1): involved in, IBA
- ric-7 (CRAL-TRIO domain-containing protein;DUF1336 domain-containing protein;uncharacterized protein): involved in, IMP (occurs in axon) PMID:24631238; IMP (has end location presynapse; occurs in RME) PMID:26074078
- clu-1 (Clustered mitochondria protein homolog): involved in, IEA

Further genes annotated to more specific terms (7):
- unc-116 (Kinesin heavy chain)
- Y67A10A.7 (Armadillo repeat-containing domain-containing protein)
- drp-1 (Dynamin-1-like protein drp-1)
- miro-1 (Mitochondrial Rho GTPase 1)
- arp-11 (Actin-related protein 10)
- sorb-1 (SH3 domain-containing protein;Sorbin and SH3 domain-containing protein 1 homolog)
- trak-1 (HAP1 N-terminal domain-containing protein)

GO term: mitochondrion localization
Any process in which a mitochondrion or mitochondria are transported to, and/or maintained in, a specific location within the cell.
Identifier: GO:0051646
Synonyms: establishment and maintenance of mitochondria localization; establishment and maintenance of mitochondrion localization; localization of mitochondria; localization of mitochondrion; mitochondria localization; mitochondrial localization
Parent terms: is a organelle localization
Child terms with annotated genes: mitochondrion distribution (3); establishment of mitochondrion localization (4); maintenance of mitochondrion location (1)
